Organism: Homo sapiens
Source: miEAA, miRTarBase mature

microRNAs (18):
hsa-miR-16-5p hsa-miR-193b-3p hsa-miR-218-5p hsa-miR-4428 hsa-miR-4476 hsa-miR-4533 hsa-miR-4723-5p hsa-miR-5192 hsa-miR-5584-3p hsa-miR-5698 hsa-miR-599 hsa-miR-6825-5p hsa-miR-6844 hsa-miR-6870-5p hsa-miR-6876-5p hsa-miR-7106-5p hsa-miR-7111-5p hsa-miR-766-5p

microRNA set: IWS1
